Compound: 5,6,7,8,4'-PENTAHYDROXYFLAVONE
Species: Homo sapiens
Database: DGIdb

Targets (21):
- FEN1 (flap structure-specific endonuclease 1): DTC
- POLB (DNA polymerase beta): DTC
- ALPI (alkaline phosphatase, intestinal): DTC
- USP1 (ubiquitin specific peptidase 1): DTC
- ALPG (alkaline phosphatase, germ cell): DTC
- POLH (DNA polymerase eta): DTC
- WRN (WRN RecQ like helicase): DTC
- KDM4A (lysine demethylase 4A): DTC
- ALPL (alkaline phosphatase, biomineralization associated): DTC
- MAPT (microtubule associated protein tau): DTC
- RAPGEF3 (Rap guanine nucleotide exchange factor 3): DTC
- GLS (glutaminase): DTC
- RECQL (RecQ like helicase): DTC
- POLI (DNA polymerase iota): DTC
- POLK (DNA polymerase kappa): DTC
- APEX1 (apurinic/apyrimidinic endodeoxyribonuclease 1): DTC
- L3MBTL1 (L3MBTL histone methyl-lysine binding protein 1): DTC
- BAZ2B (bromodomain adjacent to zinc finger domain 2B): DTC
- KDM4E (lysine demethylase 4E): DTC
- BLM (BLM RecQ like helicase): DTC
- EHMT2 (euchromatic histone lysine methyltransferase 2): DTC
